# KIF16B

Organism: Homo sapiens
Source: miEAA, miRTarBase mature

microRNAs (3):
hsa-miR-124-3p, hsa-miR-221-3p, hsa-miR-7-5p
